Organism: Arabidopsis thaliana
Source: Gene Ontology annotations
Aspect: molecular function
Evidence codes: IBA biological aspect of ancestor; IDA direct assay; IEA electronic annotation; IMP mutant phenotype

Genes annotated directly (9):
- AT3G60060 (NAD(P)-binding Rossmann-fold superfamily protein): enables, IEA
- CER4 (Jojoba acyl CoA reductase-related male sterility protein): enables, IMP PMID:16980563; IDA PMID:19062129; IEA; IBA
- FAR1: enables, IDA PMID:19062129; IEA; IBA
- FAR4 (fatty acid reductase 4): enables, IEA; IBA
- FAR5 (fatty acid reductase 5): enables, IEA; IBA
- FAR6 (fatty acid reductase 6): enables, IDA PMID:19062129; IDA PMID:22166367; IEA; IBA
- FAR7 (fatty acid reductase 7): enables, IEA; IBA
- FAR8 (fatty acid reductase 8): enables, IDA PMID:19062129; IEA; IBA
- MS2: enables, IDA PMID:19062129; IDA PMID:21813653; IEA; IBA

GO term: alcohol-forming very long-chain fatty acyl-CoA reductase (NADP+) activity
Catalysis of the reaction: a very long-chain fatty acyl-CoA + 2 NADPH + 2 H+ = a very long-chain primary fatty alcohol + 2 NADP+ + CoA.
Identifier: GO:0080019
Synonyms: fatty acyl CoA reductase (alcohol-forming) activity; fatty acyl-CoA reductase (alcohol-forming) activity
Parent terms: is a oxidoreductase activity, acting on the aldehyde or oxo group of donors, NAD or NADP as acceptor
